# dipeptide uniporter activity

Organism: Gallus gallus
Source: Gene Ontology annotations
Aspect: molecular function
Evidence codes: IEA electronic annotation; ISS sequence or structural similarity

Catalysis of the transport of a dipeptide across a membrane; transport is independent of the movement of any other molecular species.

Genes annotated directly (1):
- MFSD1 (major facilitator superfamily domain containing 1): enables, IEA; ISS (has input CHEBI:191202; has start location lysosomal lumen; has target end location cytosol)

Identifier: GO:0160178
Parent terms: is a uniporter activity; is a dipeptide transmembrane transporter activity
